17409456-Table3
Homo sapiens, Harmonizome dataset GeneSigDB Published Gene Signatures

Study: PMID:17409456
Link: http://genesigdb.org/genesigdb/signaturedetail.jsp?signatureId=17409456-Table3
Set type: PubMedID
Association: gene-PubMedID associations by PubMedID of publication reporting gene signature
Measurement: association by data aggregation

Genes (35):
- CLIC4 (CLIC family member 4)
- MMP2 (matrix metallopeptidase 2)
- RRAGA (Ras related GTP binding A)
- WNT2 (Wnt family member 2)
- ITGAV (integrin subunit alpha V)
- PCDH9 (protocadherin 9)
- LUM (lumican)
- RAN (RAN, member RAS oncogene family)
- SMARCA1 (SNF2 related chromatin remodeling ATPase 1)
- EDN2 (endothelin 2)
- SPARC (secreted protein acidic and cysteine rich)
- FGG (fibrinogen gamma chain)
- APLP2 (amyloid beta precursor like protein 2)
- DSG2 (desmoglein 2)
- CD63 (CD63 molecule)
- CDH2 (cadherin 2)
- SPA17 (sperm autoantigenic protein 17)
- ANLN (anillin, actin binding protein)
- TUBB3 (tubulin beta 3 class III)
- SELENOP (selenoprotein P)
- RAB1A (RAB1A, member RAS oncogene family)
- MFAP1 (microfibril associated protein 1)
- FZD1 (frizzled class receptor 1)
- HMMR (hyaluronan mediated motility receptor)
- EDNRB (endothelin receptor type B)
- SERPINA3 (serpin family A member 3)
- ENC1 (ectodermal-neural cortex 1)
- EMP1 (epithelial membrane protein 1)
- SDCBP (syndecan binding protein)
- PRKCA (protein kinase C alpha)
- PFN1 (profilin 1)
- PAPPA (pappalysin 1)
- CTSB (cathepsin B)
- CDH10 (cadherin 10)
- CX3CR1 (C-X3-C motif chemokine receptor 1)
